Set: shoot
Species: Homo sapiens
Database: Harmonizome dataset TISSUES Experimental Tissue Protein Expression Evidence Scores
Description: A sending out of new growth or the growth sent out: as a stem or branch with its leaves and appendages especially when not yet mature. (BRENDA Tissue and Enzyme Source Ontology, BTO_0001243)
Set type: tissue
Association: protein-tissue associations by integrating evidence from experimental studies
Measurement: association by data aggregation

Genes (109):
TMSB4XP8 TMSB4X SERPINE2 RTN4 PGAM4 PTX3 RPL39 RPS15A NPM1 RPL41 LDHA RPL36A EEF2 SERPINE1 CCL2 RPL34 RPL32 RPL30 POSTN TGFBI RPL27A PGAM1 EML6 RPLP1 RPLP0
NUP210L CCN2 RPS13 RPS11 RPS16 HSPA8 RPS7 RPS6 RPS5 RPS9 RPS8 RPL28 RPL24 RPL27 RPL23 COL3A1 HSPA5 RPS27A RPS15 RPS19 RPS18 SNX22 VIM COL1A1 RPS26P6
RPL17 RPL11 PLEKHA7 SRPX TPT1 CALM2 RPS28 RPS29 SNX32 CKAP4 OAZ1 RPL8 RPL9 RPL6 RPL4 RPL5 RACK1 RPS23 RPS25 RPS24 ENO1 RPL17P9 RPL18A MGP TIMP1
TUBA1A YBX1 UBA52 COL1A2 RPL37A RPS26 FTH1 S100A11 RHOA RBFOX2 RPL37 P4HB MYL6 LGALS1 FN1 EIF1 RPS3A KIF23 CD63 SPARC EFEMP1 ANXA5 S100A10 B2M IGFBP7
H2AZ1 TMSB10 MYL12A MMP1 FSTL1 UBB UBC ANXA1 MYL6B
